Organism: Homo sapiens
Source: Harmonizome dataset HMDB Metabolites of Enzymes
Set type: metabolite
Association: protein-metabolite associations by manual literature curation
Measurement: association by literature curation

Genes (34):
- APOA1 (apolipoprotein A1)
- APOA4 (apolipoprotein A4)
- APOA5 (apolipoprotein A5)
- APOB (apolipoprotein B)
- APOC3 (apolipoprotein C3)
- APOE (apolipoprotein E)
- CD36 (CD36 molecule (CD36 blood group))
- CEL (carboxyl ester lipase)
- CES1 (carboxylesterase 1)
- CETP (cholesteryl ester transfer protein)
- CPT1A (carnitine palmitoyltransferase 1A)
- CPT1B (carnitine palmitoyltransferase 1B)
- CPT2 (carnitine palmitoyltransferase 2)
- DGAT1 (diacylglycerol O-acyltransferase 1)
- DGAT2 (diacylglycerol O-acyltransferase 2)
- LIPA (lipase A, lysosomal acid type)
- LIPC (lipase C, hepatic type)
- LIPE (lipase E, hormone sensitive type)
- LIPF (lipase F, gastric type)
- LIPG (lipase G, endothelial type)
- LPL (lipoprotein lipase)
- MGLL (monoglyceride lipase)
- MOGAT1 (monoacylglycerol O-acyltransferase 1)
- MOGAT2 (monoacylglycerol O-acyltransferase 2)
- MOGAT3 (monoacylglycerol O-acyltransferase 3)
- MTTP (microsomal triglyceride transfer protein)
- P4HB (prolyl 4-hydroxylase subunit beta)
- PLB1 (phospholipase B1)
- PNLIP (pancreatic lipase)
- PNLIPRP1 (pancreatic lipase related protein 1)
- PNLIPRP2 (pancreatic lipase related protein 2 (gene/pseudogene))
- PNPLA3 (patatin like domain 3, 1-acylglycerol-3-phosphate O-acyltransferase)
- PNPLA4 (patatin like domain 4, phospholipase and triacylglycerol lipase)
- SLC27A1 (solute carrier family 27 member 1)

Gene set: TG(22:5(4Z,7Z,10Z,13Z,16Z)/18:1(9Z)/18:3(9Z,12Z,15Z))
Link: http://www.hmdb.ca/metabolites/HMDB54990
